Organism: Caenorhabditis elegans
Source: Gene Ontology annotations
Aspect: biological process
Evidence codes: IBA biological aspect of ancestor

Genes annotated directly (2):
- C53H9.2 (Large subunit GTPase 1 homolog): involved in, IBA
- eif-6 (Eukaryotic translation initiation factor 6): involved in, IBA

Further genes annotated to more specific terms (8):
C27F2.4, npp-6, pro-3, ran-1, T23D8.3, T25G3.3, xpo-1, ZK792.5

GO term: ribosomal subunit export from nucleus
The directed movement of a ribosomal subunit from the nucleus into the cytoplasm.
Identifier: GO:0000054
Synonyms: ribosomal subunit export from cell nucleus; ribosomal subunit export out of nucleus; ribosomal subunit transport from nucleus to cytoplasm; ribosomal subunit-nucleus export
Parent terms: is a ribosome localization; is a nuclear export; is a establishment of organelle localization; part of ribosome biogenesis
Child terms with annotated genes: ribosomal large subunit export from nucleus (5); ribosomal small subunit export from nucleus (5)
